Gene list: systemic lupus erythematosus
Species: Homo sapiens
Database: Harmonizome dataset DISEASES Experimental Gene-Disease Association Evidence Scores
Description: A lupus erythematosus that is an inflammation of connective tissue marked by skin rashes, joint pain and swelling, inflammation of the kidneys and inflammation of the tissue surrounding the heart. (Human Disease Ontology, DOID_9074)
Set type: disease
Association: gene-disease associations by integrating evidence from experimental studies
Measurement: genetic association by data aggregation from genome-wide association and other genetic association studies

Genes (81):
CFB, TNXB, IKZF1, STAT4, HLA-DQA1, IRF5, GPR19, TET3, UBE2L3, TREH, CD80, RASGRP3, ITGAM, TNFAIP3, HLA-DRB1, BLTP3A, HLA-DQA2, CDKN1B, LRRC18, DRAM1, SLC15A4, TNPO3, ETS1, ITGAX, XKR6,
ARID5B, BLK, PTTG1, PHRF1, FAM167A-AS1, LOC392787, TNIP1, LYN, PXK, AFF1, ELF1, CREBL2, HIP1, PRDM1, PRR14, SCUBE1, LINC00208, ATG5, NMNAT2, TNFSF4, ICA1, TNKS, PDHX, ZNF689, JAZF1,
CLEC16A, LAMC2, FCGR2A, ATF6B, DDA1, COL25A1, LEF1, NTNG2, WDFY4, MICAL3, IL10, NOTCH4, SLC29A3, SLC1A7, GHR, TBL1XR1, BANK1, OSBPL8, PTPN22, LYST, RGL1, APOBEC4, SEZ6L2, SCN10A, NEGR1,
OR4A15, NAALADL2, TMC2, SLC7A11, NRXN1, BACH2
